Upper Aerodigestive Tract Neoplasms
Homo sapiens, DisGeNET, curated associations

UMLS: C0887900
Class: Neoplastic Process

Associated genes (24):
- AREG (amphiregulin): score 0.30; CTD; 1 papers
- BCL2 (BCL2 apoptosis regulator): score 0.30; CTD; 1 papers
- BCL2L1 (BCL2 like 1): score 0.30; CTD; 1 papers
- CEBPA (CCAAT enhancer binding protein alpha): score 0.30; CTD; 1 papers
- CSF3 (colony stimulating factor 3): score 0.30; CTD; 1 papers
- DPYD (dihydropyrimidine dehydrogenase): score 0.30; CTD; 1 papers
- EGFR (epidermal growth factor receptor): score 0.30; CTD; 3 papers
- FAT1 (FAT atypical cadherin 1): score 0.30; CTD; 1 papers
- GPX1 (glutathione peroxidase 1): score 0.30; CTD; 1 papers
- GRP (gastrin releasing peptide): score 0.30; CTD; 1 papers
- MAL (mal, T cell differentiation protein (MAL blood group)): score 0.30; CTD; 1 papers
- MAPK1 (mitogen-activated protein kinase 1): score 0.30; CTD; 1 papers
- MAPK3 (mitogen-activated protein kinase 3): score 0.30; CTD; 1 papers
- RAD51 (RAD51 recombinase): score 0.30; CTD; 1 papers
- RARB (retinoic acid receptor beta): score 0.30; CTD; 1 papers
- STAT6 (signal transducer and activator of transcription 6): score 0.30; CTD; 1 papers
- TGFA (transforming growth factor alpha): score 0.30; CTD; 1 papers
- TYMS (thymidylate synthetase): score 0.30; CTD; 1 papers
- UROD (uroporphyrinogen decarboxylase): score 0.30; CTD; 1 papers
- VEGFA (vascular endothelial growth factor A): score 0.30; CTD; 1 papers
- XRCC3 (X-ray repair cross complementing 3): score 0.30; CTD; 1 papers
- BAP1 (BRCA1 associated deubiquitinase 1): score 0.30; CTD; 1 papers
- APOBEC3B (apolipoprotein B mRNA editing enzyme catalytic subunit 3B): score 0.30; CTD; 1 papers
- PRAME (PRAME nuclear receptor transcriptional regulator): score 0.30; CTD; 1 papers
